GO term: 3-dehydrosphinganine reductase activity
Species: Mus musculus
Database: Gene Ontology annotations
Description: Catalysis of the reaction: NADP+ + sphinganine = 3-dehydrosphinganine + H+ + NADPH.
Identifier: GO:0047560
Parent terms: is a oxidoreductase activity, acting on the CH-OH group of donors, NAD or NADP as acceptor
Aspect: molecular function
Evidence codes: IBA biological aspect of ancestor; IEA electronic annotation; ISO sequence orthology; ISS sequence or structural similarity

Genes annotated directly (1):
- Kdsr (3-ketodihydrosphingosine reductase): enables, IEA; ISS; IBA; ISO; 1 more
